cerebellar climbing fiber to Purkinje cell synapse
Macaca mulatta, Gene Ontology annotations

A synapse of a climbing fiber onto the dendrites of a Purkinje cell in cerebellum. The climbing fiber originates from the inferior olivary nucleus of the medulla oblongata.

Identifier: GO:0150053
Synonyms: cerebellar climbing fibre to Purkinje cell synapse
Parent terms: is a asymmetric, glutamatergic, excitatory synapse
Aspect: cellular component
Evidence codes: IEA electronic annotation

Genes annotated directly: is active in, IEA (7):
PLXNA4, GRN, MGLL, PLXNC1, C1QL2, C1QL1, SORT1
